Organism: Homo sapiens
Source: Enrichr library Human Gene Atlas
Set type: genes expressed above or below average in a tissue or tissue sample
Resource: http://biogps.org/downloads/

Genes (62):
- AP3S1 (adaptor related protein complex 3 subunit sigma 1)
- ATAD3A (ATPase family AAA domain containing 3A)
- BPTF (bromodomain PHD finger transcription factor)
- CASP8 (caspase 8)
- CDKN2A (cyclin dependent kinase inhibitor 2A)
- CEPT1 (choline/ethanolamine phosphotransferase 1)
- CHCHD4 (coiled-coil-helix-coiled-coil-helix domain containing 4)
- CHI3L2 (chitinase 3 like 2)
- CR2 (complement C3d receptor 2)
- CUTC (cutC copper transporter)
- DDB2 (damage specific DNA binding protein 2)
- DDX10 (DEAD-box helicase 10)
- DESI2 (desumoylating isopeptidase 2)
- DFFA (DNA fragmentation factor subunit alpha)
- DSCC1 (DNA replication and sister chromatid cohesion 1)
- EIF5A (eukaryotic translation initiation factor 5A)
- EIF5B (eukaryotic translation initiation factor 5B)
- FAM216A (family with sequence similarity 216 member A)
- FAM86C1P (family with sequence similarity 86 member C1, pseudogene)
- FASTKD1 (FASTK mitochondrial RNA regulator 1)
- GEMIN2 (gem nuclear organelle associated protein 2)
- GSX2 (GS homeobox 2)
- HAGHL (hydroxyacylglutathione hydrolase like)
- IRAG2 (inositol 1,4,5-triphosphate receptor associated 2)
- ITGB3BP (integrin subunit beta 3 binding protein)
- KHDRBS1 (KH RNA binding domain containing, signal transduction associated 1)
- LETMD1 (LETM1 domain containing 1)
- LOC400954
- LOC402069
- MAD2L1 (mitotic arrest deficient 2 like 1)
- ME2 (malic enzyme 2)
- MFAP1 (microfibril associated protein 1)
- MPHOSPH9 (M-phase phosphoprotein 9)
- MRS2 (magnesium transporter MRS2)
- MRTO4 (MRT4 homolog, ribosome maturation factor)
- NDUFAF4 (NADH:ubiquinone oxidoreductase complex assembly factor 4)
- NIPSNAP1 (nipsnap homolog 1)
- NLRP11 (NLR family pyrin domain containing 11)
- NUDT8 (nudix hydrolase 8)
- OR7G3 (olfactory receptor family 7 subfamily G member 3)
- PDCD2 (programmed cell death 2)
- PDE4DIP (phosphodiesterase 4D interacting protein)
- PDK1 (pyruvate dehydrogenase kinase 1)
- POLR1C (RNA polymerase I and III subunit C)
- POLR3G (RNA polymerase III subunit G)
- PRMT3 (protein arginine methyltransferase 3)
- PRPF38A (pre-mRNA processing factor 38A)
- PRPF39 (pre-mRNA processing factor 39)
- RBBP8 (RB binding protein 8, endonuclease)
- RGS13 (regulator of G protein signaling 13)
- RPE (ribulose-5-phosphate-3-epimerase)
- SEH1L (SEH1 like nucleoporin)
- SLC4A7 (solute carrier family 4 member 7)
- SMC3 (structural maintenance of chromosomes 3)
- SUPV3L1 (Suv3 like RNA helicase)
- SWAP70 (switching B cell complex subunit SWAP70)
- TBC1D22A (TBC1 domain family member 22A)
- TCF3 (transcription factor 3)
- TFB1M (transcription factor B1, mitochondrial)
- TIMCC (TIM double twin CX3C motif chaperone)
- TNFSF9 (TNF superfamily member 9)
- USP48 (ubiquitin specific peptidase 48)

Gene list: Leukemia promyelocytic-HL-60
